sodium:sulfate symporter activity
Bos taurus, Gene Ontology annotations

Enables the transfer of a solute or solutes from one side of a membrane to the other according to the reaction: sulfate(out) + Na+(out) = sulfate(in) + Na+(in).

Identifier: GO:0015382
Synonyms: sodium:sulphate symporter activity
Parent terms: is a secondary active sulfate transmembrane transporter activity; is a solute:sodium symporter activity
Aspect: molecular function
Evidence codes: IEA electronic annotation

Genes annotated directly (1):
- SLC13A1 (solute carrier family 13 member 1): enables, IEA
